NFYB (nuclear transcription factor Y subunit beta)
Homo sapiens, ChEA3 tissue library, retina

Content: genes co-expressed with the factor in samples of this tissue

Co-expressed genes (300):
HMGB1, CBX3, CCDC34, AASDHPPT, MRPS31, HNRNPR, EXOSC8, ARL6IP6, FAM76B, LRRCC1, FUBP1, EXOC1, KLRA1P, UHRF2, ING3, CEP57, SMARCAD1, C2CD5, ANAPC4, USPL1, PRIMPOL, NUP54, MAP3K7, ZNF300, U2SURP,
MED4, SF3B1, HNRNPDL, CCNT2, HNRNPK, ZFP62, POLB, NSMCE4A, NAA16, HNRNPH1, CCDC14, TTC14, HMGB2, ZRANB2, CLK1, CGGBP1, DHX15, SRSF7, WDR48, CCDC39, DPY19L2, CREBZF, XRCC5, ZNF84, PPWD1,
ANKRD49, SRSF11, LRRC40, PNISR, MAPK8, HNRNPLL, SRP9, TIA1, RBM8A, SRSF3, PRP4K, TMEM218, FAM149B1, YAE1, H3-3A, HNRNPA0, CCAR1, HNRNPA1L2, TRMT13, OSGEPL1, CCDC112, HECTD2, CASD1, NAP1L1, PRPF39,
TSN, ZBTB26, CEP290, MTERF2, SPAST, ARGLU1, DHX9, DMTF1, HDAC2, HMGN2, ZDHHC17, TRIM24, MATR3, SLC25A36, SEPHS1, PTMA, CETN3, CREB1, CIBAR1, MARCKS, NT5C3A, C14orf39, RASA1, STX18, CCT6A2P,
ZC2HC1A, ZSCAN9, ZNF22, CCT6A3P, PURG, TARDBP, ZBED11, CNOT6, SNAPC3, RBM17, EIF3EP1, SOX2, DCLRE1A, VASH2, OGA, KIAA0408, TDG, ZNF117, THUMPD2, MOB4, TOP2B, RAD21, SFPQ, FAR1, CNOT8,
LMNB1, CDC7, ZCCHC10, WDR19, KLHL23, STMN1, SREK1, PPIEL, CPAP, EPC2, SESTD1, C9orf72, SUPT20H, MTF2, SENP7, RP4-635E18.9, DYNC1I2, CPSF6, C8orf44, SIRT1, MRPS31P4, MED30, ZBED5, SRSF10, RPL22,
SREK1IP1, ZBED8, TRA2A, TCERG1, PDE7A, NSD3, SMARCA5, WDR11, BCHE, MYEF2, C11orf58, PAN3, NKAPD1, RSRC2, NKTR, IFT80, NWD2, TRIM71, EIF4A2, PCDHB15, KMT5B, IQCB1, SAMTOR, BTAF1, MTRF1,
CYP2R1, PCGF3, MAGOHB, AADAT, GOPC, BEND7, ZNF214, DNM1L, SORCS1, ZNF248, CCNA1, ZNF311, PGAP1, MBD4, CNTRL, HNRNPA3, CCDC152, NAALAD2, MSH5-SAPCD1, EZH2, REV1, HNRNPU, LANCL1, PBRM1, SPIN1,
EFCAB7, ZDHHC13, PAX6, TPRKB, BCLAF1, CAND1, MSANTD2, CEP170, KCTD3, ZSCAN26, PRTFDC1, ZNF143, C10orf88, DCAF16, TMPO, MACROH2A1, HP1BP3, RBPJ, ZNF662, SEPTIN7, DYNLT2B, EDRF1, HAUS3, TMTC4, CXXC4,
RNF144A, POU3F2, GPM6A, CRBN, RNPC3, EXOSC9, GNPDA2, NSUN6, NEK3, POLR2B, RP4-777O23.3, NHLRC3, UBE2D1, ADGRA3, MYBL1, ZNF251, CDCA7, MYB, PLXNC1, VPS45, HSF2, ZIC5, OBI1, ZNF3, HNRNPA1,
KBTBD2, LSM6, CDH12P2, LRRN3, MSANTD3-TMEFF1, SCN3A, MASP2, ZNF664, PTPRO, RPS3A, IMMP1L, KCNMB4, WDR35, THAP2, STOX2, ANKRD18EP, DUS4L, MEX3A, RPL7, ANKRD10, PMS1, TFDP2, TRMT10A, ZBED8L, E2F5,
ETNK1, TRIM45, EIF4G2, TOX, DYRK2, LARP7, TSTD2, TTC21B, DCTN4, RFX3, MED7, MICU2, BHLHE22, ACYP1, KLHL7, STAG1, EED, SEPSECS, UBXN7, FAM13B, CALM2, MED23, UBE2K, RFXAP, KRR1
